Organism: Homo sapiens
Source: ChEA3 tissue library, muscle
Content: genes co-expressed with the factor in samples of this tissue

Co-expressed genes (300):
ZNF382 ZNF8 ZNF426 LRRC57 ZNF788P ZNF200 ZKSCAN3 ZNF347 FAM227A HELB ZNF562 MMS22L ZNF713 ZBTB8B RNFT2 CEP43 FAM221A RP11-111M22.2 ZNF431 SLC4A8 ZNF101 ZNF793 DPY19L2P2 ZNF675 SFXN2
ZNF765 CDKL5 CRYBB2P1 ZNF493 SLC27A5 HINFP CA5A C2orf81 RP11-307A17.2 LCLAT1 ZNF124 CCDC30 ZNF506 FSIP2 NOPCHAP1 ZNF26 ACBD7 RASEF NIBAN3 SFT2D2 RPAP2 INTU ZNF660 SLFN12L NPFFR1
PCDHA4 OLA1P3 ALG11 STK33 ODF2L ZDHHC15 XRCC2 SMAD2 KIR3DX1 RP11-169L17.3 SSTR2 RP11-10O17.1 EIF4E GALR1 MCF2L2 TSPAN10 RP5-1000K24.2 ATP9B OR7D2 WHAMMP3 ZFP14 KIF6 ZNF519 FAM228B ADGRF1
KIAA1328 PDE6A RAD51D LINC02898 TEX9 ZNF480 AC008072.1 ZNF826P WDPCP KLRD1 RP11-124L9.2 ZNF430 EYS ASB3 MTRFR SLC35E3 PEX26 UNC80 ORC4 CFAP221 PPP5D1P TBC1D32 ZNF766 SPEF2 AL023806.1
NME7 EFCAB3 SPN CCDC122 RP11-74M13.4 SHC4 FRK BCAS4 C4BPB CCDC125 ZNF780A ZNF611 KIAA2012 SPATA6L CYP3A5 RDH16 WTIP FAM241A KYNU PRDM5 DISP2 TPH2 IYD ALG9 SULT1B1
TCAF2 RP11-47I22.4 ADAMTSL3 ADGRV1 MGAT4C SACK1F NWD1 GYG2P1 KPNA5 OPHN1 PDE12 TMEM212 CLN5 TRMT9B MIPOL1 ZNF670-ZNF695 RP11-455G16.1 LRRTM4 C12orf76 ITK SLC14A2 ANXA13 TSLIG3C ZNF429 ZNF445
ZNF225 CFAP69 MARVELD3 USP33 FGF13 EFHC1 CCDC148 RP11-536C10.3 ADH4 UGT1A1 HSD17B2 SCIN RILPL2 CA5B ACSM2A ZNF471 PUS7L BLOC1S6 RP11-153M7.3 PGBD2 EPPIN ZFP82 ASTN2 ZNF665 DNAH7
GSTO2 MAGI2 B4GALNT2 ZNF470 WDR31 SLC6A20 HTN3 CYP4F8 CYB5R4 ZSCAN30 ZNF527 ATP6V0A2 IQCF3 SRD5A1 RP1-76C18.1 CATSPERG RP11-308D16.2 PPIP5K2 AC073065.3 RP11-153I24.5 DDHD1 REDIC1 GLB1L3 FTO KCNV1
TMEM45A CFAP54 HTRA4 ANKRD36BP2 PARP15 IKZF3 SLC22A25 PLEKHD1 KCNMB3 EFCAB11 SLC19A4P GFI1B PRDM7 GPALPP1 HERC2P8 CTCFL ERVW-1 CCDC150 ZC3H12D ZNF490 EFCAB6 HERC2P5 ZNF829 POTEI TBC1D8B
NOS2P3 DNAAF1 UTS2B HTN1 FAM111B MACROD2 MPLKIP PATE4 SULT1C5P NANOGP1 SHPRH C4orf36 IGFL4 FOXL2NB SPC25 ZC3H11D RP11-749H20.3 CCDC144A ATXN3 POU5F2 GNRHR2 MORC4 ANKLE1 CCDC169 TRPM3
POTEC CYB5R5 MRPS17P1 MOBP ZNF667 THUMPD1 ZNF891 ZNF37A TCTN1 IDO2 RP11-226E21.4 MTO1 SPINK9 DNTTIP2 TCF23 SIGLEC10 HLA-DQA1 EPB41L4A LRRC74B ZNF37BP NANOG MAB21L3 DELEC1 NAPG ARHGAP15
C12orf60 MYT1L C8orf34 PLPP2 HYKK POU2AF1 HYDIN CTD-2554C21.2 TMEM192 EFCAB12 ZNF813 INO80C GOLGA6L22 DCDC1 GLIPR1L2 FBXO15 ZNF483 CSMD3 FCRL5 PACRGL NXNL2 SLC26A8 ZBTB8A ABHD12B CYSLTR1

Transcription factor: ZNF850 (zinc finger protein 850)
